Golgi trans cisterna (GO:0000138)
Drosophila melanogaster, FlyEnrichr library GO Cellular Component 2018

Set type: genes annotated to a Gene Ontology cellular component

Genes (9):
Golgin97, CG14971, CG8841, GCC185, GCC88, Glg1, Golgin245, Gos28, scat
